# megaconial type congenital muscular dystrophy

Organism: Xenopus laevis
Source: Alliance of Genome Resources disease annotations
Evidence codes: IEA electronic annotation

A congenital muscular dystrophy characterized by autosomal recessive inheritance of early-onset muscle wasting and intellectual disability with enlarged mitochondria that are more prevalent towards the periphery of the fibers that has material basis in homozygous or compound heterozygous mutation in the CHKB gene on chromosome 22q13.

Associated genes (2):
- chkb.L (choline kinase beta L homeolog): implicated via orthology, IEA based on CHKB (Hsa)
- chkb.S (choline kinase beta S homeolog): implicated via orthology, IEA based on CHKB (Hsa)

Identifier: DOID:0110632
Synonyms: congenital megaconial myopathy; congenital muscular dystrophy due to phosphatidylcholine biosynthesis defect; congenital muscular dystrophy with mitochondrial structural abnormalities; MDCMC; megaconial congenital muscular dystrophy
Parent terms: is a congenital muscular dystrophy; is a autosomal recessive disease
